Compound: PD148561
Species: Homo sapiens
Database: Probes & Drugs

Targets (7):
- FFP: biochemical pActivity 4.2
- MAPT (microtubule associated protein tau): biochemical pActivity 4.65
- MITF (melanocyte inducing transcription factor): cellular pActivity 4.66
- PHKA2 (phosphorylase kinase regulatory subunit alpha 2): biochemical pActivity 5.0
- RORC (RAR related orphan receptor C): biochemical pActivity 5.12
- SMN1 (survival of motor neuron 1, telomeric): biochemical pActivity 6.4
- TP53 (tumor protein p53): biochemical pActivity 6.0
